Disease: vasculogenic impotence
Species: Rattus norvegicus
Database: Alliance of Genome Resources disease annotations
Description: An impotence that is characterized by an inability to achieve and maintain an erection due to defects in the arterial blood flow to the penis or a defect in venous occlusive function allowing blood drainage from the erectile tissue.
Identifier: DOID:4762
Synonyms: arteriogenic impotence; Penile Venous Leakage; venogenic impotence
Parent terms: is a impotence
Evidence codes: IEA electronic annotation; IEP expression pattern; IMP mutant phenotype

Associated genes (4):
- Tgfbr2 (transforming growth factor, beta receptor 2): marker via orthology, IEA based on TGFBR2 (Hsa)
- Apod (apolipoprotein D): marker, IEP PMID:11444882
- Angpt2 (angiopoietin 2): marker, IEP PMID:16750245
- Pde5a (phosphodiesterase 5A): implicated, IMP PMID:17287493
